Mkl2
Mus musculus, miEAA, NPInter mature

microRNAs (3):
- mmu-miR-200c-3p
- mmu-miR-429-3p
- mmu-miR-200b-3p
